fumarate metabolic process
Mus musculus, Gene Ontology annotations

The chemical reactions and pathways involving fumarate, the anion of trans-1,2-ethenedicarboxylic acid, the diastereoisomer of maleate. It is a key intermediate in metabolism and is formed in the TCA cycle from succinate and converted into malate.

Identifier: GO:0006106
Synonyms: fumarate metabolism
Parent terms: is a dicarboxylic acid metabolic process
Aspect: biological process
Evidence codes: IBA biological aspect of ancestor; IEA electronic annotation; IMP mutant phenotype; ISO sequence orthology; ISS sequence or structural similarity

Genes annotated directly (1):
- Fh1 (fumarate hydratase 1): involved in, IMP PMID:23643539; IEA; ISS; IBA; 1 more
